pupal integumentary system
Drosophila melanogaster, FlyEnrichr library Anatomy GeneRIF

Set type: genes linked to the term through PubMed papers that mention both

Genes (10):
44217, Acp65Aa, br, bw, Edg84A, ftz-f1, fz, Pi3K92E, Rab23, stg
